Factor: Dsp1 (Dorsal switch protein 1)
Organism: Drosophila melanogaster
Source: ChIP-Atlas target genes
Method: ChIP-seq peaks within 1 kb of the transcription start site, averaged over public experiments; at most 1,000 genes are listed

Genes ranked by mean peak score (1000):
lab, wg, Optix, Lim1, mid, trbl, Vsx2, nsl1, Acyp2, Ptx1, otp, slp1, caup, bi, ems, Scr, D, vg, pzg, CG12974, oc, tai, eIF3b, Patronin, cnc,
opa, gsb, Uba1, scro, Ip6k, Sox21b, wcy, CG4949, ap, lawc, Dll, cad, Dfd, H15, ph-d, dikar, abd-A, mts, Rack1, prd, unc-4, Vsx1, 14-3-3zeta, svp, mRpL53,
CG33155, AGO1, mip40, Tab2, trh, grn, sm, Fbl6, hth, Dr, rno, mri, zpg, Rexo5, CG31688, ph-p, Gbeta13F, Moca-cyp, Gfat2, mask, Spase22-23, toy, Cka, erm, Fen1,
Dek, osa, pnr, cbt, tey, hh, E5, robo1, disco-r, so, ey, Doc3, Hsp70Ba, CG10098, Alh, Abd-B, bnl, CG11151, Der-1, noc, Nnf1a, HnRNP-K, inv, Rab5, Axud1,
jvl, eff, His4:CG33909, His4:CG33905, His4:CG33903, His4:CG33901, His4:CG33889, His4:CG33887, His4:CG33885, His4:CG33883, His4:CG31611, His3:CG33866, His3:CG33863, His3:CG33860, His3:CG33857, His3:CG33854, His3:CG33851, His3:CG33848, His3:CG33845, His3:CG33842, His3:CG33839, His3:CG33836, His3:CG33833, His3:CG33815, His3:CG33812,
His3:CG33809, His3:CG33806, His3:CG33803, His3:CG31613, btd, CG31140, CG6424, CG46315, Pp1-87B, NANS, mld, eyg, c(3)G, nocte, Cpsf160, Asx, mod(mdg4), ORY, Act5C, tup, Hph, pb, CG8306, dco, tara,
His3:CG33830, His3:CG33827, His3:CG33824, His3:CG33821, His3:CG33818, Hers, shot, CG6891, CCKLR-17D3, CG17600, CG17598, B-H1, exex, Glyp, IntS6, Rtel1, wnd, Eip75B, Psc, sens-2, B-H2, Pez, Cpr, HGTX, His4:CG33899,
His4:CG33897, His4:CG33895, His4:CG33893, His4:CG33891, bru3, disco, HisRS, Bx, yps, eIF4A, Imp, rib, Rac2, unc-5, Nedd4, eIF4G2, CG33111, Tlk, Nost, bab2, pdm3, pnt, E(spl)mbeta-HLH, nej, wapl,
dac, lin-52, drm, CG15771, lace, mys, fs(1)h, Rab35, SpdS, Calr, CG1628, jumu, mab-21, Hsp70Ab, Hsp70Aa, Inx3, Rtnl1, scny, RhoGAPp190, RapGAP1, puc, Sema2a, pdm2, Dsp1, CG9921,
atl, Wsck, baz, CG33229, fkh, CG3164, Tl, lola, Topors, CG15107, ed, Sdc, Sara, CG17544, SoxN, Hsc70-4, CG11109, Arf1, Pi3K21B, COX7AL2, vvl, brk, dome, Ubqn, CG31729,
SMC1, Hsp68, CG32486, CG18507, ASPP, kay, psq, Pp2C1, Trl, Hsp70Bbb, upSET, CLIP-190, Hsp70Bc, HmgD, Cul5, Bicra, fz, grh, CG7987, CG9331, CtBP, E(spl)m4-BFM, CG42507, wake, loco,
lbe, upd2, en, Su(z)2, L, rt, dve, Pdp1, Mob2, Pep, run, Kr, CrebB, pkaap, crp, Dlg5, CG4970, Traf4, pes, Dok, dx, RpL7A, Pdi, Tsp42Ea, CG30159,
Not1, Nt5c, smid, msi, SMSr, Sp1, shn, ck, salm, mura, RnpS1, Hsp70Bb, CG34417, eya, gish, ben, Xrp1, CG2889, lig, PAN3, CG17977, Git, Elp2, egr, stg,
CG45544, Drat, chic, noi, Vha26, CG6044, mRpL17, Tudor-SN, Akt, bchs, CG7546, pico, Nup205, Df31, Nprl3, srp, corto, His4:CG33875, His4:CG33873, His4:CG33871, His4:CG33869, Adf1, E(spl)m8-HLH, nub, larp,
Sox21a, tacc, mirr, CG4991, CG16700, kn, ps, CG11655, ss, CG32532, brat, CG1907, CG32772, aru, Mvl, Pkn, MFS10, CG32638, CG15717, numb, Glys, Trf4-1, CG12112, Ntan1, twi,
Pits, His4:CG33881, His4:CG33879, His4:CG33877, Ten-a, chk, CG45092, D2hgdh, Lsm12a, Chrac-16, CG10321, Ilp6, Amun, Usp5, BtbVII, TRAM, Larp4B, Ubr1, Smox, Drgx, Hsp27, Pp2B-14D, Atxn7, Lam, Hel25E,
CG3097, CG12862, PolE1, fra, pnut, bel, Chpf, croc, pigs, mira, sws, dbo, DCP2, dpp, Atg5, tmod, coro, fne, Tango5, CycA, flap, slim, fry, Ttd14, CG16717,
scyl, RasGAP1, sktl, Tm1, NK7.1, CG45218, mgl, N, byn, eve, apt, fd59A, LRR, Coq9, CG30496, Usp15-31, cact, Syx1A, Gyc76C, CG42637, rudhira, Cbl, CG1578, CG11629, stwl,
CG3919, CycG, ckn, aPKC, Nuak, CG3655, ctrip, chrb, betaTub60D, HDAC6, CG9114, rdx, Snoo, PRAS40, cwo, RpS28a, Mgat2, Axn, Ptpmeg2, PI31, Mhcl, ADD1, Src64B, HDAC1, Gsc,
NetB, lms, hbn, dom, CG30394, spdi, CG44001, CG44000, CG33995, CG31650, su(sable), Dredd, CG44774, dap, Lasp, CG6329, CG43954, tna, esn, Oli, HmgZ, al, ergic53, CG10543, Pka-C1,
norpA, path, sdk, ReepA, Nup214, CG31038, dup, SRPK, skd, Pdk1, sesB, Ant2, His4:CG33907, CG6765, MEP-1, CG4174, CG13380, Shrm, Cpsf6, nuf, Hipk, Cypl, AP-1gamma, Fsn, Dp,
tutl, His3.3B, spi, Sox102F, fzr, Itgbn, CG42238, Itpr, gce, Xe7, Cph, Atg17, CHES-1-like, trx, CG32264, CG3036, wts, mtgo, moody, elB, Abcd3, RpL18A, MESR4, ara, CG8160,
PyK, CG12163, CG11050, Notum, CG32767, hid, Rox8, CG5986, Cp110, CG12576, Dab, mnb, RanBPM, px, LanB1, if, lolal, CG11362, mbc, Nup98-96, eIF4E1, C15, Slik, Rpn8, NFAT,
rtv, Dlic, ebd1, bark, stai, htl, upd1, Sema1b, HPS4, Blimp-1, mam, Lac, lqf, Npc2a, Got2, rdgA, mAChR-A, CG43255, CG15760, ebd2, Rbfox1, CG18766, CG8635, CdGAPr, CG10466,
UbcE2H, Nek2, l(3)05822, alpha-Man-Ia, Dlc90F, CG2909, CG5953, su(Hw), Polr2I, Ubi-p5E, CASK, bbx, Cdep, CG2691, CG7326, Dora, Tnpo, Sf3b6, Or88a, CG12402, AGO2, fl(2)d, CG13339, CG5004, Egfr,
odd, sgl, tsh, Polr3F, tal-AA, tal-3A, tal-2A, tal-1A, wap, Usp2, lbl, pum, Cpsf5, CG4022, SkpA, Hmt4-20, CG3408, CadN, dnc, Ndf, dan, RhoGAP19D, CG1812, lncRNA:CR46499, Polr1D,
CG33298, trio, CG9205, Trp1, ham, CrebA, hkb, Pop1, Mlc-c, Clamp, mats, Nop56, CG44836, mor, Hel89B, Corp, lilli, CG9171, Doc2, melt, Cdk4, FBXO11, tkv, dlg1, CG14478,
par-1, rho-4, ttk, CG10914, E(spl)malpha-BFM, ptc, Hsp110, CG13287, kirre, cas, dsx, CG4278, 18w, Mccc1, CG12730, Acf, for, jar, ari-2, RhoGAP18B, bol, Jupiter, CG3529, TAF1C-like, Ppa,
MESK2, skl, RhoGDI, CG8004, CG9003, CG34228, milt, ftz-f1, Reph, insb, sob, Smurf, CG30105, Pde8, fus, fal, Mbs, CG11357, Fer2LCH, Fer1HCH, Zdhhc8, BCL7-like, CG6867, sno, Oatp30B,
shd, hb, P5CDh1, slmb, Drep2, CG5793, ksh, Pfrx, InR, CG14200, tay, Sin3A, CG32813, eRF1, Rbbp5, CG3719, aos, zld, tou, e(r), Hnf4, scramb1, Rph, kuk, Keap1,
Synj, Meltrin, His2B:CG33910, His2B:CG33902, His2B:CG17949, His2A:CG33829, His2A:CG33826, His2A:CG33823, His2A:CG33820, His2A:CG33817, His2A:CG33814, His2A:CG33808, His2A:CG31618, loaf, trn, Zip99C, CG34133, sqd, hppy, Myo10A, CG6231, Mcr, Bsg, gb, CG5815,
ovo, Sfp26Ad, Gpdh1, ex, CG1806, Mnr, CG2924, rho, Orct2, BNIP3, Nup50, Asap, tio, Sik3, Tpst, Mef2, Dys, CG46311, CG11145, SPoCk, Ufd1, NaPi-III, mei-W68, fz4, CycE,
kek5, hng2, CG9839, sna, raw, OXA1L, CG14223, Ets98B, CG3764, Diap1, spoon, Piezo, CG9663, Tao, chn, brwl, spz, siz, rut, TTLL4B, Paics, Con, Pgant5, CG5828, dlt,
alpha-Spec, Cdc37, Nup153, CG9784, sbb, CkIalpha, mxt, LPCAT, CG44838, CG11927, goe, NetA, CG15599, ced-6, Cerk, aus, CG12869, akirin, chb, CG12863, wde, Fur1, LRP1, CG14757, mael,
CG4404, CG1354, Axs, CG43051, Unr, ct, Rala, drongo, Usp30, CheB93b, CG16721, fz2, Rho1, CG8414, RpS19a, Rok, ric8a, lili, Dyro, CG34150, hwt, cic, ImpE1, spg, CG31522,
Apc, fng, Pak3, CG13917, Arp2, Tsp42Ee, Tsp42Ed, Afti, ATPsynE, TER94, Nup44A, Lk6, ACC, hts, dsh, Tnks, RASSF8, CG15247, clu, Ptp99A, CG8441, stumps, eIF2A, mrj, NKAIN,
Mnn1, Doc1, Acsl, smash, heph, Spn, Eip63E, bmm, puml, TTLL12, CG13921, lbk, Ufc1, CG8389, CG10731, ewg, Lpin, CG7884, CG42788, CG14434, CG12065, Ald1, CG43736, Kap3, CG7255,
CG34348, dia, Rhau, CG10949, Arpc2, tws, Rfx, pros, gkt, Mad, Gli, Cyp1, vnd, ush, Ziz, CG2162, CG13631, slp2, bru2, CG1737, NdufV3, Elp6, homer, Liprin-alpha, Dic1,
kuz, dar1, Moe, Dolk, salr, wdb, pins, Tomosyn, Tob, Snx27, Flo2, CG4020, CG32590, jp, CG10479, velo, Sbds, fj, egl, CG33453, CG13560, cu, Rcd5, CG8034, CG11593,
sd, how, Cyfip, Fkbp39, lectin-22C, ds, Su(dx), Rap1, fax, Mpcp2, Fmr1, CG43246, tim, ktub, cib, vri, Socs36E, His2B:CG33908, His2B:CG33906, His2B:CG33904, His2B:CG33900, His2B:CG33898, His2B:CG33896, His2B:CG33894, His2B:CG33892
